Organism: Mus musculus
Source: Gene Ontology annotations
Aspect: biological process
Evidence codes: IEA electronic annotation; IMP mutant phenotype; ISO sequence orthology

Genes annotated directly (3):
- Ctnnd1 (catenin delta 1): involved in, IMP PMID:18343367; ISO
- Dsg2 (desmoglein 2): involved in, IMP PMID:27338829; IEA; ISO
- Pecam1 (platelet/endothelial cell adhesion molecule 1): involved in, IEA; ISO

Further genes annotated to more specific terms (1):
- Dsg3 (desmoglein 3)

GO term: positive regulation of protein localization to cell-cell junction
Any process that activates or increases the frequency, rate or extent of protein localization to cell-cell junction.
Identifier: GO:0150107
Parent terms: is a regulation of protein localization to cell-cell junction; is a positive regulation of protein localization
Regulates: positively regulates protein localization to cell-cell junction
Child terms with annotated genes: positive regulation of protein localization to adherens junction (1)
